microRNA set: monoatomic anion transmembrane transport (GO:0098656)
Species: Homo sapiens
Database: miEAA, GO Annotations indirect mature

microRNAs (61):
hsa-miR-4719, hsa-miR-6733-5p, hsa-miR-4292, hsa-miR-208b-5p, hsa-miR-30d-5p, hsa-miR-204-3p, hsa-miR-181d-5p, hsa-miR-1306-5p, hsa-miR-498-5p, hsa-miR-124-3p, hsa-miR-6739-5p, hsa-miR-607, hsa-miR-643, hsa-miR-454-3p, hsa-miR-1250-3p, hsa-miR-6715a-3p, hsa-miR-1307-3p, hsa-miR-30a-5p, hsa-miR-3529-3p, hsa-miR-6741-3p, hsa-miR-149-5p, hsa-miR-4778-3p, hsa-miR-4284, hsa-miR-548ao-5p, hsa-miR-33a-5p,
hsa-miR-181b-5p, hsa-miR-191-5p, hsa-miR-208a-5p, hsa-miR-335-5p, hsa-miR-6890-3p, hsa-miR-30b-5p, hsa-miR-181c-5p, hsa-miR-30c-5p, hsa-miR-578, hsa-miR-4668-5p, hsa-miR-26b-5p, hsa-miR-1305, hsa-miR-4694-3p, hsa-let-7e-5p, hsa-miR-1304-3p, hsa-miR-4646-5p, hsa-miR-4638-5p, hsa-let-7b-5p, hsa-miR-320e, hsa-miR-3153, hsa-miR-7113-3p, hsa-miR-615-3p, hsa-miR-4804-5p, hsa-miR-330-3p, hsa-miR-193b-3p,
hsa-miR-181a-5p, hsa-miR-6791-5p, hsa-miR-4308, hsa-miR-184, hsa-miR-30e-5p, hsa-miR-4772-3p, hsa-miR-548ax, hsa-miR-192-5p, hsa-miR-889-3p, hsa-miR-1-3p, hsa-miR-423-3p
